Organism: Homo sapiens
Source: Harmonizome dataset DisGeNET Gene-Disease Associations
Set type: disease
Association: gene-disease associations curated from genetic association studies
Measurement: genetic association by data aggregation from genome-wide association and other genetic association studies

Genes (24):
ADAMTS10, ASXL1, B3GLCT, BCOR, COL2A1, DYM, FBN1, FGD1, FGFR1, FHL1, GATA1, GPC3, GPC4, IFT80, IHH, LBR, OFD1, PPP2R3C, PRKAR1A, PTH1R, RAI1, RPS6KA3, SPECC1L, TBL1XR1

Gene list: Spade-Like Hand
Link: https://www.disgenet.org/browser/0/1/0/C0264142
